Parkinson's disease
Mus musculus, Alliance of Genome Resources disease annotations

A synucleinopathy that has material basis in degeneration of the central nervous system that often impairs motor skills, speech, and other functions.

Identifier: DOID:14330
Synonyms: idiopathic Parkinson's disease; idiopathic Parkinson disease; Lewy Body Parkinson's Disease; Lewy Body Parkinson Disease; Paralysis Agitans; Parkinson disease
Parent terms: is a synucleinopathy; is a Parkinsonism
Child terms with annotated genes: late onset Parkinson's disease (26); early-onset Parkinson's disease (25); dopamine transporter deficiency syndrome (3); mitochondrial Parkinson's disease (2); amyotrophic lateral sclerosis-parkinsonism/dementia complex 1 (1)
Evidence codes: IEA electronic annotation; TAS traceable author statement

Associated genes (329):
- Nat2: implicated via orthology, IEA based on NAT2 (Hsa)
- Mir29b-1: marker via orthology, IEA based on MIR29B1 (Hsa)
- Nipsnap1: implicated via orthology, IEA based on nipsnap1 (Dre)
- Parp1: implicated via orthology, IEA based on PARP1 (Hsa)
- Srrm2: marker via orthology, IEA based on SRRM2 (Hsa)
- Gstm6: implicated via orthology, IEA based on GSTM1 (Hsa)
- Tmem230: implicated via orthology, IEA based on TMEM230 (Hsa)
- Mapk11: implicated via orthology, IEA based on pmk-1 (Cel)
- Drd1: implicated via orthology, IEA based on Drd1 (Rno)
- Pak5: implicated via orthology, IEA based on mbt (Dme)
- Hgs: implicated via orthology, IEA based on VPS27 (Sce)
- Htra3: implicated via orthology, IEA based on HtrA2 (Dme)
- Vps13c (vacuolar protein sorting 13C): implicated via orthology, IEA based on VPS13 (Sce)
- Gak: implicated via orthology, IEA based on aux (Dme)
- Atp6v0a2: implicated via orthology, IEA based on Vha100-1 (Dme)
- Rps6kl1: implicated via orthology, IEA based on Rps6kc1 (Dme)
- Septin4: marker via orthology, IEA based on SEPTIN4 (Hsa)
- Slc40a1: implicated via orthology, IEA based on fpn-1.1 (Cel)
- Hspa9: implicated via orthology, IEA based on HSPA9 (Hsa), Hsc70-5 (Dme), SSC1 (Sce); IEA based on HSPA9 (Hsa) | marker via orthology, IEA based on HSPA9 (Hsa)
- Ctsb: implicated via orthology, IEA based on CtsB (Dme)
- Vps41: implicated via orthology, IEA based on vps-41 (Cel)
- Pak6: implicated via orthology, IEA based on mbt (Dme)
- Tfam: implicated, TAS (Tfam<tm1Lrsn>) PMID:17227870 | implicated via orthology, IEA based on TFAM (Hsa)
- Glrx: implicated via orthology, IEA based on glrx-10 (Cel)
- Pgk1: implicated via orthology, IEA based on Pgk (Dme)
- Dbn1: marker via orthology, IEA based on Dbn1 (Rno)
- Mapk12: implicated via orthology, IEA based on pmk-1 (Cel)
- A2m: implicated via orthology, IEA based on A2M (Hsa)
- Atg9a: implicated via orthology, IEA based on Atg9 (Dme)
- Bok: implicated via orthology, IEA based on Buffy (Dme)
- Gipc2: implicated via orthology, IEA based on gipc-1 (Cel)
- Th: marker via orthology, IEA based on TH (Hsa), Th (Rno) | implicated via orthology, IEA based on TH (Hsa), Th (Rno), cat-2 (Cel), ple (Dme)
- Spcs2: implicated via orthology, IEA based on spcs-2 (Cel)
- Hnmt: implicated via orthology, IEA based on HNMT (Hsa)
- Hbb-b1 (hemoglobin, beta adult major chain): marker via orthology, IEA based on HBB (Hsa)
- Mir22: marker via orthology, IEA based on MIR22 (Hsa)
- Gigyf2: implicated via orthology, IEA based on GIGYF2 (Hsa)
- Gpi1: implicated via orthology, IEA based on gpi-1 (Cel)
- Gstm3: implicated via orthology, IEA based on GSTM1 (Hsa)
- Nus1: implicated via orthology, IEA based on Tango14 (Dme)
- Foxo4: implicated via orthology, IEA based on daf-16 (Cel), foxo (Dme)
- Tppp: implicated via orthology, IEA based on ringer (Dme)
- Igf2: marker via orthology, IEA based on IGF2 (Hsa)
- Tardbp: implicated via orthology, IEA based on TARDBP (Hsa)
- Cdnf: implicated via orthology, IEA based on manf-1 (Cel)
- Foxo6: implicated via orthology, IEA based on daf-16 (Cel), foxo (Dme)
- Cast: marker via orthology, IEA based on CAST (Hsa)
- Afdn (afadin, adherens junction formation factor): marker via orthology, IEA based on AFDN (Hsa)
- Ndufb8: marker via orthology, IEA based on NDUFB8 (Hsa)
- Mapk13: implicated via orthology, IEA based on pmk-1 (Cel)
- Ppp2ca: marker via orthology, IEA based on PPP2CA (Hsa)
- Hbb-b2: marker via orthology, IEA based on HBB (Hsa)
- Akt1: marker via orthology, IEA based on AKT1 (Hsa) | implicated via orthology, IEA based on AKT1 (Hsa), Akt (Dme)
- Ang4: implicated via orthology, IEA based on ANG (Hsa)
- Phactr2: implicated via orthology, IEA based on PHACTR2 (Hsa)
- Sstr2: implicated via orthology, IEA based on npr-24 (Cel)
- Crp: marker via orthology, IEA based on CRP (Hsa)
- Gpr37: implicated via orthology, IEA based on GPR37 (Hsa)
- Sncg: marker via orthology, IEA based on SNCG (Hsa)
- mt-Nd4 (NADH dehydrogenase 4, mitochondrial): implicated via orthology, IEA based on MT-ND4 (Hsa)
- Uchl1: implicated via orthology, IEA based on Uch (Dme), ubh-1 (Cel); IEA based on UCHL1 (Hsa)
- Atg7: implicated, TAS (Atg7<tm1Tchi>) PMID:23152632
- Ache: marker via orthology, IEA based on ACHE (Hsa)
- Pgk2: implicated via orthology, IEA based on Pgk (Dme)
- Ang5: implicated via orthology, IEA based on ANG (Hsa)
- Epo: implicated via orthology, IEA based on EPO (Hsa)
- Cyp1a1: implicated via orthology, IEA based on CYP1A1 (Hsa)
- Apaf1: marker via orthology, IEA based on APAF1 (Hsa)
- Ppp1r9b (protein phosphatase 1, regulatory subunit 9B): marker via orthology, IEA based on Ppp1r9b (Rno)
- mt-Atp6: implicated via orthology, IEA based on MT-ATP6 (Hsa)
- Sh3gl2: implicated via orthology, IEA based on SH3GL2 (Hsa)
- Slc41a1: implicated via orthology, IEA based on CG33181 (Dme)
- Lrrk2: implicated via orthology, IEA based on LRRK2 (Hsa), lrrk2 (Dre); IEA based on LRRK2 (Hsa) | marker via orthology, IEA based on LRRK2 (Hsa)
- Mir19b-1: marker via orthology, IEA based on MIR19B1 (Hsa)
- Ephx2: implicated via orthology, IEA based on EPHX2 (Hsa)
- Apoe: marker via orthology, IEA based on APOE (Hsa)
- B2m: marker via orthology, IEA based on B2M (Hsa)
- Sdha: marker via orthology, IEA based on SDHA (Hsa)
- Klk6: implicated via orthology, IEA based on KLK6 (Hsa)
- Gsto2: implicated via orthology, IEA based on GSTO2 (Hsa)
- Vdac1: marker via orthology, IEA based on VDAC1 (Hsa)
- Minar2: implicated, TAS (Minar2<tm1b(KOMP)Wtsi>) PMID:32954300
- Prkaa2 (protein kinase, AMP-activated, alpha 2 catalytic subunit): implicated via orthology, IEA based on AMPKα (Dme)
- Gstm2: implicated via orthology, IEA based on GSTM1 (Hsa)
- Prkaa1: implicated via orthology, IEA based on AMPKα (Dme)
- Psmc1: implicated via orthology, IEA based on Rpt2 (Dme)
- Drd5: marker via orthology, IEA based on DRD5 (Hsa)
- Nr4a1 (nuclear receptor subfamily 4, group A, member 1): implicated via orthology, IEA based on Nr4a1 (Rno)
- Lpcat1: marker via orthology, IEA based on LPCAT1 (Hsa)
- nm3: implicated, TAS (nm3) PMID:14966677
- Pik3c3: implicated via orthology, IEA based on VPS34 (Sce)
- Dlg1: marker via orthology, IEA based on Dlg1 (Rno)
- Vps35: implicated, TAS (Vps35<tm1.1Mjff>) PMID:33745227 | implicated via orthology, IEA based on VPS35 (Hsa), VPS35 (Sce), Vps35 (Dme)
- Pisd: implicated via orthology, IEA based on PSD1 (Sce)
- Drd3: implicated via orthology, IEA based on dop-2 (Cel) | marker via orthology, IEA based on DRD3 (Hsa)
- Rhot2: implicated via orthology, IEA based on GEM1 (Sce), Miro (Dme)
- Chchd2: implicated via orthology, IEA based on Chchd2 (Dme)
- Ap1g1: implicated via orthology, IEA based on APL4 (Sce)
- Slc41a3: implicated via orthology, IEA based on CG33181 (Dme)
- App: implicated via orthology, IEA based on APP (Hsa)
- Nat3: implicated via orthology, IEA based on NAT2 (Hsa)
- Il1b: implicated via orthology, IEA based on IL1B (Hsa), Il1b (Rno)
- Htra2: implicated via orthology, IEA based on HTRA2 (Hsa), HtrA2 (Dme)
- Htr1a: implicated via orthology, IEA based on Htr1a (Rno)
- Kcnn2: implicated, TAS (Kcnn2<fri>) PMID:11442353
- Tor1b: implicated via orthology, IEA based on tor-2 (Cel)
- Serpinf1: marker via orthology, IEA based on SERPINF1 (Hsa)
- Egfr: marker via orthology, IEA based on EGFR (Hsa)
- Hspa4: marker via orthology, IEA based on Hspa4 (Rno)
- Manf: implicated via orthology, IEA based on manf-1 (Cel)
- Ccn2: marker via orthology, IEA based on Ccn2 (Rno)
- Mir301: marker via orthology, IEA based on MIR301A (Hsa)
- Hmox1: implicated via orthology, IEA based on HMOX1 (Hsa)
- Arpc3: implicated via orthology, IEA based on Arpc3 (Rno)
- Gdnf: marker via orthology, IEA based on GDNF (Hsa)
- Nefl: marker via orthology, IEA based on NEFL (Hsa)
- Hbb-bh2: marker via orthology, IEA based on HBB (Hsa)
- Tcirg1: implicated via orthology, IEA based on Vha100-1 (Dme)
- Mapk14: implicated via orthology, IEA based on pmk-1 (Cel)
- Gopc: marker via orthology, IEA based on Gopc (Rno) | implicated via orthology, IEA based on Gopc (Rno)
- Bdnf: marker via orthology, IEA based on BDNF (Hsa)
- Nsf: implicated via orthology, IEA based on comt (Dme)
- Atm (ataxia telangiectasia mutated): implicated via orthology, IEA based on ATM (Hsa)
- En1: implicated, TAS (En1<tm2Alj>) PMID:25281317 | implicated via orthology, IEA based on EN1 (Hsa)
- Hspd1 (heat shock protein 1 (chaperonin)): marker via orthology, IEA based on Hspd1 (Rno)
- Abl1: marker via orthology, IEA based on ABL1 (Hsa), Abl1 (Rno)
- mt-Nd3: implicated via orthology, IEA based on MT-ND3 (Hsa), Mt-nd3 (Rno)
- Hipk1: implicated via orthology, IEA based on hpk-1 (Cel)
- Mapk3: implicated via orthology, IEA based on MAPK3 (Hsa)
- Mapk10: implicated via orthology, IEA based on bsk (Dme)
- Dbh: implicated via orthology, IEA based on DBH (Hsa) | marker via orthology, IEA based on DBH (Hsa)
- Dlg4: marker via orthology, IEA based on Dlg4 (Rno)
- Hipk2: implicated via orthology, IEA based on hpk-1 (Cel)
- Egf: marker via orthology, IEA based on EGF (Hsa)
- Yif1a: implicated via orthology, IEA based on yif-1 (Cel)
- Penk: marker via orthology, IEA based on Penk (Rno)
- Ndufv2: implicated via orthology, IEA based on NDUFV2 (Hsa)
- Mapk8: implicated via orthology, IEA based on bsk (Dme)
- Ephx1: implicated via orthology, IEA based on EPHX1 (Hsa)
- Calr3: implicated via orthology, IEA based on crt-1 (Cel)
- Ddc: marker via orthology, IEA based on Ddc (Rno) | implicated via orthology, IEA based on DDC (Hsa), Ddc (Rno)
- Fas: marker via orthology, IEA based on FAS (Hsa)
- Oprk1: implicated via orthology, IEA based on npr-24 (Cel)
- Pprc1: implicated via orthology, IEA based on srl (Dme)
- Dnm1l: implicated via orthology, IEA based on drp-1 (Cel)
- Gipc3: implicated via orthology, IEA based on gipc-1 (Cel)
- Maob: marker via orthology, IEA based on Maob (Rno) | implicated via orthology, IEA based on MAOB (Hsa)
- Ptprn2: implicated via orthology, IEA based on ida-1 (Cel)
- Mul1 (mitochondrial ubiquitin ligase activator of NFKB 1): implicated via orthology, IEA based on Mul1 (Dme)
- Rtcb: implicated via orthology, IEA based on rtcb-1 (Cel)
- Oprd1: implicated via orthology, IEA based on npr-24 (Cel)
- Rab32: implicated via orthology, IEA based on Rab32 (Dme); IEA based on RAB32 (Hsa)
- Grk3 (G protein-coupled receptor kinase 3): marker via orthology, IEA based on Grk3 (Rno)
- Rab38: implicated via orthology, IEA based on Rab32 (Dme)
- Oprm1: implicated via orthology, IEA based on npr-24 (Cel)
- Fbxo9: implicated via orthology, IEA based on CG5961 (Dme)
- Sod1: implicated via orthology, IEA based on SOD1 (Hsa)
- Htra1: implicated via orthology, IEA based on HtrA2 (Dme)
- Vps11: implicated via orthology, IEA based on PEP5 (Sce)
- Axin2: implicated via orthology, IEA based on Axin2 (Rno)
- Vps13a: implicated via orthology, IEA based on VPS13 (Sce)
- Gdf5: marker via orthology, IEA based on Gdf5 (Rno) | implicated via orthology, IEA based on GDF5 (Hsa)
- Atp6v0a1: implicated via orthology, IEA based on Vha100-1 (Dme)
- Eif2ak2: implicated via orthology, IEA based on EIF2AK2 (Hsa)
- Atp13a5: implicated via orthology, IEA based on catp-6 (Cel)
- Hspa8: marker via orthology, IEA based on HSPA8 (Hsa), Hspa8 (Rno) | implicated via orthology, IEA based on HSPA8 (Hsa)
- Ntsr1: marker via orthology, IEA based on NTSR1 (Hsa)
- Pink1: implicated via orthology, IEA based on PINK1 (Hsa), Pink1 (Dme), Pink1 (Rno), pink-1 (Cel), pink1 (
- Mir106a: marker via orthology, IEA based on MIR106A (Hsa)
- Yif1b (Yip1 interacting factor homolog B (S. cerevisiae)): implicated via orthology, IEA based on yif-1 (Cel)
- Calr: implicated via orthology, IEA based on crt-1 (Cel)
- Map2k6: implicated via orthology, IEA based on sek-1 (Cel)
- Gsk3b: implicated via orthology, IEA based on Gsk3b (Rno)
- Adcy5 (adenylate cyclase 5): implicated, TAS (Adcy5<tm1Yish>) PMID:12665504
- Tor1a: implicated via orthology, IEA based on tor-2 (Cel)
- Pdxk: implicated via orthology, IEA based on Pdxk (Dme)
- Hcn3 (hyperpolarization-activated, cyclic nucleotide-gated K+ 3): marker via orthology, IEA based on Hcn3 (Rno)
- Ap1g2: implicated via orthology, IEA based on APL4 (Sce)
- Ngfr: marker via orthology, IEA based on NGFR (Hsa)
- Slc18a2: marker via orthology, IEA based on SLC18A2 (Hsa), Slc18a2 (Rno) | implicated via orthology, IEA based on Slc18a2 (Rno); IEA based on SLC18A2 (Hsa)
- Gsto1: implicated via orthology, IEA based on GSTO1 (Hsa)
- Eif4g1 (eukaryotic translation initiation factor 4, gamma 1): implicated via orthology, IEA based on TIF4631 (Sce)
- Igf1r: marker via orthology, IEA based on IGF1R (Hsa) | implicated via orthology, IEA based on Igf1r (Rno), daf-2 (Cel)
- Gstp1: implicated via orthology, IEA based on GSTP1 (Hsa)
- Pitx3: implicated, TAS (Pitx3<ak>) PMID:15728853; TAS (Pitx3<eyl>) PMID:20033184
- Uchl4: implicated via orthology, IEA based on Uch (Dme), ubh-1 (Cel)
- Atp13a2 (ATPase type 13A2): implicated via orthology, IEA based on ATP13A2 (Hsa), atp13a2 (Dre)
- Fez1: marker via orthology, IEA based on Fez1 (Rno)
- Gstp3: implicated via orthology, IEA based on GSTP1 (Hsa)
- Septin14: implicated via orthology, IEA based on SEPTIN14 (Hsa)
- Dctn1: implicated via orthology, IEA based on dctn1a (Dre)
- Gstp2: implicated via orthology, IEA based on GSTP1 (Hsa)
- Hmgcr: implicated via orthology, IEA based on HMGCR (Hsa)
- Hbb-bt: marker via orthology, IEA based on HBB (Hsa)
- Fbxo7: implicated via orthology, IEA based on FBXO7 (Hsa)
- Eif4g2: implicated via orthology, IEA based on TIF4631 (Sce)
- Mir34c: marker via orthology, IEA based on MIR34C (Hsa)
- Tspan7: implicated via orthology, IEA based on tsp-17 (Cel)
- Akt2: implicated via orthology, IEA based on Akt (Dme)
- Twnk: implicated, TAS (Tg(Th-Twnk*,-EGFP)2Gcor) PMID:22949510
- Rhot1: implicated via orthology, IEA based on GEM1 (Sce), Miro (Dme)
- Mapk1: implicated via orthology, IEA based on MAPK1 (Hsa)
- Fdxr: implicated via orthology, IEA based on ARH1 (Sce)
- Adh7: implicated, TAS (Adh7<tm1Gdu>) PMID:21075145
- Agtr1a: marker via orthology, IEA based on AGTR1 (Hsa)
- Ang3: implicated via orthology, IEA based on ANG (Hsa)
- Slc17a7: implicated via orthology, IEA based on VGlut1 (Dme)
- Nat1: implicated via orthology, IEA based on NAT2 (Hsa)
- Mir34b: marker via orthology, IEA based on MIR34B (Hsa)
- Mapk9: implicated via orthology, IEA based on bsk (Dme)
- Crh: marker via orthology, IEA based on CRH (Hsa)
- Rps6kc1: implicated via orthology, IEA based on Rps6kc1 (Dme)
- Grm5: marker via orthology, IEA based on Grm5 (Rno)
- Ptch2: implicated via orthology, IEA based on ptc-1 (Cel)
- Prkn: marker via orthology, IEA based on PRKN (Hsa) | implicated via orthology, IEA based on PRKN (Hsa), Prkn (Rno), park (Dme), pdr-1 (Cel), prkn (Dre)
- Atp13a4: implicated via orthology, IEA based on catp-6 (Cel)
- Hipk4: implicated via orthology, IEA based on hpk-1 (Cel)
- Ang6: implicated via orthology, IEA based on ANG (Hsa)
- Cck: implicated via orthology, IEA based on CCK (Hsa)
- S100b: implicated via orthology, IEA based on S100B (Hsa)
- Mir1a-2 (microRNA 1a-2): marker via orthology, IEA based on MIR1-2 (Hsa)
- Atp6v0a4: implicated via orthology, IEA based on Vha100-1 (Dme)
- Ptprn (protein tyrosine phosphatase receptor type N): implicated via orthology, IEA based on ida-1 (Cel)
- Erbb2: marker via orthology, IEA based on ERBB2 (Hsa)
- Grk6 (G protein-coupled receptor kinase 6): implicated via orthology, IEA based on GRK6 (Hsa) | marker via orthology, IEA based on Grk6 (Rno)
- Esr2: implicated via orthology, IEA based on ESR2 (Hsa)
- Dnajc6: implicated via orthology, IEA based on DNAJC6 (Hsa), aux (Dme)
- Calr4: implicated via orthology, IEA based on crt-1 (Cel)
- Oprl1 (opioid receptor-like 1): implicated via orthology, IEA based on npr-24 (Cel)
- Fasl: marker via orthology, IEA based on FASLG (Hsa), Faslg (Rno)
- Mchr1: implicated via orthology, IEA based on npr-24 (Cel)
- Chrnb3: implicated via orthology, IEA based on CHRNB3 (Hsa)
- Rrn3: implicated, TAS (Rrn3<tm1.1Igt>) PMID:21228155; TAS (Rrn3<tm1.1Igt>) PMID:28360124
- Htt: implicated via orthology, IEA based on HTT (Hsa)
- Map2k3: implicated via orthology, IEA based on sek-1 (Cel)
- Tor3a: implicated via orthology, IEA based on tor-2 (Cel)
- Atp13a3: implicated via orthology, IEA based on catp-6 (Cel)
- Aak1: implicated via orthology, IEA based on sel-5 (Cel)
- Agtr1b (angiotensin II receptor, type 1b): marker via orthology, IEA based on AGTR1 (Hsa)
- Ppargc1a (peroxisome proliferative activated receptor, gamma, coactivator 1 alpha): implicated via orthology, IEA based on srl (Dme); IEA based on PPARGC1A (Hsa) | marker via orthology, IEA based on PPARGC1A (Hsa) | implicated, TAS (Ppargc1a<tm1Dpk>) PMID:32439544
- Bmp2k: implicated via orthology, IEA based on sel-5 (Cel)
- Ptn: implicated via orthology, IEA based on Ptn (Rno)
- Nr4a2: implicated via orthology, IEA based on NR4A2 (Hsa) | implicated, TAS (Nr4a2<tm1Omc>) PMID:15589522
- mt-Nd2: implicated via orthology, IEA based on MT-ND2 (Hsa)
- Lep: implicated via orthology, IEA based on Lep (Rno)
- Mxd4: implicated via orthology, IEA based on mdl-1 (Cel)
- Hrh2 (histamine receptor H2): implicated via orthology, IEA based on tyra-3 (Cel)
- Drd2: implicated, TAS (Drd2<tm1Ebo>) PMID:7566118 | marker via orthology, IEA based on Drd2 (Rno) | implicated via orthology, IEA based on dop-2 (Cel)
- Pla2g6: implicated via orthology, IEA based on PLA2G6 (Hsa)
- Hbb-bs: marker via orthology, IEA based on HBB (Hsa)
- Grk2: marker via orthology, IEA based on Grk2 (Rno)
- Nos1: marker via orthology, IEA based on NOS1 (Hsa)
- Vip: marker via orthology, IEA based on VIP (Hsa)
- Sstr1: implicated via orthology, IEA based on npr-24 (Cel)
- Hsf1: implicated via orthology, IEA based on Hsf1 (Rno)
- Ogg1: marker via orthology, IEA based on OGG1 (Hsa)
- Snca: implicated, TAS (Snca<em3Hzo>) PMID:39284050 | marker via orthology, IEA based on SNCA (Hsa) | implicated via orthology, IEA based on SNCA (Hsa), Snca (Rno)
- Sstr5: implicated via orthology, IEA based on npr-24 (Cel)
- Mxi1: implicated via orthology, IEA based on mdl-1 (Cel)
- Nedd8: marker via orthology, IEA based on NEDD8 (Hsa)
- Insr (insulin receptor): implicated via orthology, IEA based on daf-2 (Cel)
- Gipc1: implicated via orthology, IEA based on gipc-1 (Cel)
- Synj1: implicated via orthology, IEA based on SYNJ1 (Hsa), Synj (Dme)
- Prlhr: implicated via orthology, IEA based on npr-4 (Cel)
- Foxo1: implicated via orthology, IEA based on daf-16 (Cel), foxo (Dme)
- Ptch1: implicated via orthology, IEA based on ptc-1 (Cel)
- Sec22b: implicated via orthology, IEA based on sec-22 (Cel)
- Park7: implicated via orthology, IEA based on DJ-1α (Dme), PARK7 (Hsa), Park7 (Rno), dj-1β (Dme), djr-1.1; IEA based on PARK7 (Hsa)
- Mir132 (microRNA 132): marker via orthology, IEA based on MIR132 (Hsa)
- Slc17a8: implicated via orthology, IEA based on VGlut1 (Dme)
- Hipk3: implicated via orthology, IEA based on hpk-1 (Cel)
- Foxo3: implicated via orthology, IEA based on daf-16 (Cel), foxo (Dme)
- Tppp2: implicated via orthology, IEA based on ringer (Dme)
- Lrrk1: implicated via orthology, IEA based on Lrrk (Dme), lrk-1 (Cel)
- Cd82: implicated via orthology, IEA based on tsp-17 (Cel)
- H2-Eb1: implicated via orthology, IEA based on HLA-DRB1 (Hsa)
- Synj2: implicated via orthology, IEA based on Synj (Dme)
- Nqo2: implicated via orthology, IEA based on NQO2 (Hsa)
- mt-Nd1: marker via orthology, IEA based on MT-ND1 (Hsa)
- Htra4: implicated via orthology, IEA based on HtrA2 (Dme)
- Mxd1: implicated via orthology, IEA based on mdl-1 (Cel)
- Apoa1: marker via orthology, IEA based on APOA1 (Hsa)
- Grn: marker via orthology, IEA based on GRN (Hsa)
- Slc17a6: implicated via orthology, IEA based on VGlut1 (Dme)
- Chchd10: implicated via orthology, IEA based on Chchd2 (Dme)
- Tppp3: implicated via orthology, IEA based on ringer (Dme)
- Slc11a2: implicated via orthology, IEA based on SLC11A2 (Hsa)
- Sncb: marker via orthology, IEA based on SNCB (Hsa) | implicated via orthology, IEA based on SNCB (Hsa)
- Mapt: implicated via orthology, IEA based on MAPT (Hsa)
- Mxd3: implicated via orthology, IEA based on mdl-1 (Cel)
- Sod2: implicated via orthology, IEA based on SOD2 (Sce)
- Mtrr: implicated via orthology, IEA based on MTRR (Hsa)
- Ndufa13: marker via orthology, IEA based on NDUFA13 (Hsa)
- Creb1: implicated via orthology, IEA based on CREB1 (Hsa)
- Tcn2: implicated via orthology, IEA based on TCN2 (Hsa)
- Gstt1 (glutathione S-transferase, theta 1): implicated via orthology, IEA based on GSTT1 (Hsa)
- Dnajc13: implicated via orthology, IEA based on DNAJC13 (Hsa)
- Cox10: implicated, TAS (Cox10<tm1Ctm>) PMID:27038906
- Sirt1: implicated via orthology, IEA based on SIR2 (Sce)
- Sstr3: implicated via orthology, IEA based on npr-24 (Cel)
- Anxa5 (annexin A5): marker via orthology, IEA based on ANXA5 (Hsa)
- Slc41a2: implicated via orthology, IEA based on CG33181 (Dme)
- Pak4: implicated via orthology, IEA based on mbt (Dme)
- Sstr4: implicated via orthology, IEA based on npr-24 (Cel)
- Casp3: implicated via orthology, IEA based on CASP3 (Hsa)
- Eif4g3: implicated via orthology, IEA based on TIF4631 (Sce)
- Optn: marker via orthology, IEA based on Optn (Rno)
- Polg: implicated via orthology, IEA based on POLG (Hsa)
- Spr: implicated, TAS (Spr<tm1Lex>) PMID:18201550
- Grk5: implicated via orthology, IEA based on GRK5 (Hsa) | marker via orthology, IEA based on GRK5 (Hsa), Grk5 (Rno)
- Npbwr1: implicated via orthology, IEA based on npr-24 (Cel)
- Ang2: implicated via orthology, IEA based on ANG (Hsa)
- Vdr: implicated via orthology, IEA based on VDR (Hsa)
- Atg9b: implicated via orthology, IEA based on Atg9 (Dme)
- Sncaip: implicated via orthology, IEA based on SNCAIP (Hsa)
- Insrr: implicated via orthology, IEA based on daf-2 (Cel)
- Gjc2: marker via orthology, IEA based on Gjc2 (Rno)
- Casp9 (caspase 9): implicated via orthology, IEA based on CASP9 (Hsa)
- Uchl3 (ubiquitin carboxyl-terminal esterase L3 (ubiquitin thiolesterase)): implicated via orthology, IEA based on Uch (Dme), ubh-1 (Cel)
- Scamp5: implicated via orthology, IEA based on scamp5a (Dre)
- Nox1: implicated via orthology, IEA based on Nox1 (Rno)
- Hdac6: implicated via orthology, IEA based on hda-6 (Cel)
- H2-Ea: implicated via orthology, IEA based on HLA-DRA (Hsa)
- Akt3: implicated via orthology, IEA based on Akt (Dme)
- Ptgis: implicated via orthology, IEA based on PTGIS (Hsa)
- H2-Eb2: implicated via orthology, IEA based on HLA-DRB1 (Hsa)
- Gba1: implicated via orthology, IEA based on GBA1 (Hsa), Gba1a (Dme), Gba1b (Dme); IEA based on GBA1 (Hsa)
- Ang: implicated via orthology, IEA based on ANG (Hsa)
- Gstm1: implicated via orthology, IEA based on GSTM1 (Hsa)

Shown not to apply (1):
- Drd2 : not implicated, TAS (Drd2<tm1Low>) PMID:9547254

Further genes annotated to more specific terms (22):
- Psen2 (presenilin 2)
- Fcho1 (FCH domain only 1)
- Rab39b (RAB39B, member RAS oncogene family)
- Adh1 (alcohol dehydrogenase 1 (class I))
- Faah (fatty acid amide hydrolase)
- Trpm7 (transient receptor potential cation channel, subfamily M, member 7)
- Atxn3 (ataxin 3)
- Mtfp1 (mitochondrial fission process 1)
- Uqcrc1 (ubiquinol-cytochrome c reductase core protein 1)
- Ptpa (protein phosphatase 2 protein activator)
- Zfp746 (zinc finger protein 746)
- Atxn2 (ataxin 2)
- Tbp (TATA box binding protein)
- Psen1 (presenilin 1)
- Sgip1 (SH3-domain GRB2-like (endophilin) interacting protein 1)
- Mfn1 (mitofusin 1)
- Psap (prosaposin)
- Pmpcb (peptidase (mitochondrial processing) beta)
- Slc6a2 (solute carrier family 6 (neurotransmitter transporter, noradrenalin), member 2)
- Slc6a3 (solute carrier family 6 (neurotransmitter transporter, dopamine), member 3)
- Fcho2 (FCH domain only 2)
- Mfn2 (mitofusin 2)
